Transcription factor: AFF4 (ALF transcription elongation factor 4) (part 2 of 4)
Species: Homo sapiens
Database: TFLink, small- and large-scale evidence

Targets, continued:
GAD1, TAF1B, BAALC, GLYCTK, TAB2, MTUS2, SENP5, CLCNKA, PYCR3, FNTB, PURG, SORBS3, PRSS50, NEXN, ANGPTL2, LHX8, PRKRIP1, SETD3, KCTD2, PEPD, RAB28, THOC3, PLEKHA6, PRPF8, SCOC,
CPLX3, HEMGN, PTPN21, RNFT1, ZBED2, C1QC, PIK3CD, FGF19, PHLPP1, MAN2A2, SUOX, MAP2K1, AGA, PSMD3, RABGAP1L, ANP32A, TMEM185A, TMEM33, CRACD, CD69, CDO1, BCAP29, TAMM41, ZNF639, PPP1CC,
FAM156A, RABL3, PKN1, TST, EFEMP1, GALR2, NDST3, STRIP2, TIGAR, ATAD2B, FASTK, BID, MT1F, MRPS31, PDCD5, DDIT4L, STXBP5, PTK2B, INTS1, CLCN6, RUNDC1, ASL, TRAK2, CST7, DRC9,
SAE1, RASSF8, DHDDS, SLC10A3, PABIR1, C6orf120, MYCN, HOXD4, FGF1, MTHFD1L, TMX4, B4GALT5, C16orf89, TRIM21, FLVCR1, PIH1D2, PPP2R5A, ETS2, SHB, RNF113A, NPTX2, DDR2, RTP3, TNPO1, AGPAT1,
ATP5MF-PTCD1, ZNF585B, SS18L2, ATP2C2, KIF11, LYPLA2, MCM9, PLP2, WDR45, PLCB4, GPATCH3, NMT1, SGTB, TAF11L3, UNC79, TRAF2, LLGL1, SNPH, NR4A3, FGF18, GSTM3, RFX5, SEPTIN8, SURF1, VPS33A,
LSM7, RAB33A, MYBBP1A, TPRG1L, LMTK1, TRIM46, RPN1, CST3, ATG14, DYNLL2, PREX2, TBL1X, NCBP2, PCGF3, IFNL2, DCAF12, ATPAF1, ADPRS, ADCY4, SGCB, MAP3K11, CELSR2, RUSC1, PTGER2, SRP68,
COPS4, CDK18, POLDIP2, SLC44A3, SVIP, PSMB7, NALF2, FSCN2, UBL3, ZNF10, PPP6C, MRPS26, GNB4, FKBP3, APPL1, SMU1, GARS1, XYLB, STOX1, ERAP1, TUFM, CREBRF, NAA25, VPS4B, C2CD2L,
EIF6, CDK10, STIMATE, ZBTB45, S100PBP, SEC22C, CHIC1, SLC9B1, CCS, GOSR2, ATP8A1, DDX5, PEX6, PDE5A, MRPS9, CHD1L, HSD17B1, LURAP1L, PLCG2, XXYLT1, ZMAT5, GNAZ, SMTN, AHCYL1, UNC119B,
SSB, TNFRSF1A, SLC1A4, GLP1R, FOXO6, COL4A4, DNM1, INPP1, ASB1, DESI1, SPTLC2, PSPC1, CARS1, MPPED2, PTPN12, MCUB, DNAJC13, DBR1, GPNMB, PAAF1, HDAC6, HBEGF, GET1, RBM27, ATP1A1,
GPR3, BRD3OS, AKAP3, PEBP4, RNF14, DUSP6, FZD4, DEFB121, WASL, CDKL4, CNRIP1, DTX3L, CLIP1, TRAC, SGCE, ZBED8L, MEF2D, ADAM8, THAP11, AUTS2, ACSS1, NBPF12, IFRD1, SREK1IP1, PAPOLA,
ARHGAP25, ZFHX3, DIS3L, NOD2, MDM2, HAND2, PEBP1, FIZ1, SEMA3A, GPRASP1, KNSTRN, CDK16, ATG16L2, ZNF266, PRKAB2, SMOC1, B3GNT5, MRPL20, RAF1, ELAVL3, TGIF2-RAB5IF, TXLNG, DHX29, POGZ, SLC35A5,
DIO1, SHKBP1, ANKMY2, PKIG, MED17, UBE2F-SCLY, UBE2B, ROM1, ARPC5L, ZNF624, SATL1, ALYREF, C3orf86P, RNF40, PIGC, TRPT1, LZTR1, SMC5, KRT80, LDB3, USP36, SLC41A3, POLR2J, AK2, TRAJ46,
BIVM, SYNJ2BP-COX16, BACH1, KCNJ14, NDUFAF1, SYPL1, AQP6, WNT3, MON1B, UMAD1, SAMD4B, TRAJ7, ZNF512B, CTNNA2, ZNF558, FBRSL1, HECTD1, TMEM145, EREG, DDX51, DYRK2, GLI3, ATP6V1H, ZNF317, ATP5MF,
TRIM33, UCHL1, FBXO46, KLC3, PFKM, CMTM3, SNN, ZNF383, SLC1A5, PNRC1, KMT5A, ADPGK, GRIPAP1, KDM4B, HMGCL, TMEM52, EPB41L2, FXR2, CGN, ABHD15, POU3F2, STK35, DDO, SPNS1, PCTP,
GFOD1, ZCCHC4, MEAK7, PARP12, RASL11A, PLA2G4A, CLASP2, BRMS1L, PLCXD2, PGPEP1, SYPL2, DUS4L, KCTD7, HSDL2, TRAJ5, HAL, SEPTIN11, PTPN1, AP4M1, STIL, C8orf44, CABLES1, KCTD16, TIGD3, SPAG4,
NAPEPLD, GGNBP2, FUCA1, CPAMD8, SEC24C, NF1, CASP10, VAMP2, BHLHA9, GLA, EHD1, SERINC5, BIN3, BTBD2, GOLGA1, NUP37, CHN1, ZNF799, PARK7, SELENOM, C4orf46, MBTPS1, RAB12, ZNF34, BTN3A2,
ZNFX1, OTULINL, CHKA, TRGV1, RPL8, CSNK2A1, MED25, MLEC, BCAS4, COBL, PICALM, LRRC7, ETFBKMT, PIAS2, GK, PLSCR3, ST8SIA4, DDX23, CRHR1, TNFRSF10A, SCNN1G, IPO8, LRP2, FIRRM, ASAP2,
EXOSC1, WDTC1, GJC3, LYSMD1, PDX1, ANO9, ZNF138, CYP24A1, RNF126, DDX31, SYTL4, MAFA, UAP1, MTRR, PPP1R9A, MLST8, SLC39A6, MCIDAS, DUSP7, HDHD3, CORO1B, TOMM5, OGDH, DOP1A, MYADM,
KLF5, CAMSAP3, AJAP1, MPP3, RBPMS2, NDUFA7, PLOD1, MCPH1, LIPA, CHGB, NGRN, RNF114, SYN2, CCDC30, KLF15, HCRTR1, TMEM50A, NAAA, H2BC18, CACNA2D1, FAM86C1P, BCL11B, CDK17, PLTP, RPL36AL,
TUBB4A, CXCR4, MANSC1, SNRPD2, GDAP1, SART1, DBI, CDK5RAP2, RAB1A, WNT1, ZNF547, PRMT6, MT1X, PCCB, CNBD2, FEZ1, ANAPC7, ROBO3, TRAV38-2DV8, MAOB, CSTF1, TRAJ53, NHLH2, AK3, MAST3,
MASP2, ZCCHC7, CA9, COMMD3, SEC63, CYP2R1, APOL2, SGTA, CDC23, PHC3, CALR, SHCBP1, TTPA, PLK3, CAPZA1, ZNF582, PTBP2, REEP4, FOXL2, ABHD8, PARP3, EEF1AKMT4, ANKRD13B, TSC22D3, STRN,
EPRS1, CLK1, CELF6, CENPX, FAM114A2, MIR1915HG, ANKRD37, SERP1, EEFSEC, BTG2, ANXA5, ANGPTL6, BAIAP2, PEX39, ARF4, PSIP1, ESYT1, ZNF668, IFIH1, RPP21, FBXW4, NHEJ1, KRI1, PRDM10, CCNB3,
SERP2, GASK1A, MBTD1, LYL1, UPK3A, TBCC, MAML1, CIART, ADRA2B, COA7, NOL3, CABP7, TNC, CTPS1, GADL1, TRIM66, CRELD2, DPP7, PCSK1, SNX3, GPR62, PPARG, PATL2, EEF2K, FHDC1,
VTA1, NTM, JMJD1C, ANKRD20A8P, MAP7D1, WDR82, CCDC12, TMPRSS3, LYN, ARPP19, SERPINB9, DRG2, NDUFB7, CRPPA, RAD51D, MECP2, NCDN, ITGB5, ABRACL, GXYLT2, FCHO2, TMEM147, RDH10, TBC1D19, PTPN6,
NOTCH2, TRAM1, UGGT1, ABCC4, PSMD10, AP4E1, ARHGEF11, PHACTR4, CAMK2D, AMD1, TTL, RBMXL2, CCR1, ESRP2, ASCC3, FBXO43, GNRH2, FBXO17, SLC6A8, RAB11A, ABLIM2, ZNF385C, APP, CLDN16, SMC6,
HSPG2, SULT6B1, MGRN1, RUFY2, NUDT13, AIG1, NDRG3, WNK1, GPRASP3, ECI2, CABIN1, CDC25C, ZNF503, MRPL30, EFCAB5, CASK, CCNI, IKBKE, MSANTD3, TTLL3, MIX23, NDUFAF5, PHETA1, MEIOC, MRPS33,
MPHOSPH6, PPP3CC, ZBTB4, UGP2, LRRC47, TMPRSS9, CAPN10, EID2, PRELID1, MYCBP2, EFCC1, MKRN2, MFAP3L, CCDC125, STXBP1, AP1G1, IL17RC, TWIST1, CRIPT, SPPL2B, REPS2, TRAM2, KISS1R, RIMS4, SRR,
ZNF483, SERBP1, NIBAN1, NAP1L1, IGLV1-51, ARL14EP, SET, AGL, CNOT10, RTCA, CDCA5, NOL9, DHX9, DDAH2, PLPP4, PANK2, SAFB, BLM, NDUFB4, SNRNP27, ZNF280C, TXNDC12, ESD, BBS12, MEIS2,
CDHR2, GRN, TNS2, DOCK11, PHOSPHO1, OSBP, TRPC4, RPL35A, ARHGEF2, PRDX1, INCENP, TAOK2, ZC3H12A, ACOT9, HERC6, PMAIP1, RPL12, HPS4, EMX2, GRID2IP, FLT3, VRTN, VEZF1, CACNG6, ZNF8,
FMNL3, GRINA, PCYOX1, CETN2, ECT2, CCDC85A, PEAK1, CD59, CHSY1, HEATR5A, SOS2, TRAJ34, PEDS1-UBE2V1, TGIF1, LHX1, SIGMAR1, KCNE2, TSC1, CFAP69, NSMCE2, FAM241B, BTD, WDR4, FIS1, MYBPHL,
PLEKHM3, TNRC6A, MZT2A, SLC3A2, SIRPA, DPYSL5, CEND1, KYAT3, NFIX, BRWD1, STEAP1, MAP3K10, SAMD10, PIWIL4, SART3, MT-CYB, ZNF146, DYNLRB1, PHF10, TTC38, MARS1, SMPD3, BTG3, IST1, ACD,
SLC27A5, SLC35D2, SERINC3, FIBP, ZNF114, NAT9, NR2F1, IRF6, PTER, MTR, MYO15B, RPS16, SLC25A21, GAPVD1, TOB1, PIK3R4, NDUFAB1, RAD23A, NACA, TIRAP, KDF1, CAVIN2, USP8, GARIN2, MUSTN1,
UFD1, MSLNL, CDK2AP1, GAB1, POU3F3, CNIH1, PSMD6, CTSD, BRSK2, SATB2, IMP4, SRGAP1, ZSCAN29, CDK5RAP1, DNAJB12, TAFA4, EIF3F, TPGS2, RIDA, RNF157, CLIC1, PCNX3, KAT6B, EIF3J, NUDT4,
TCEAL4, OAT, FAM171B, KCNA1, PRAG1, NPIPB2, ZBTB48, ANO5, TRMT11, ETFDH, CFAP97, STRBP, SFTPA2, KLHL25, GAS6, ANKRD18B, PDE4B, CCDC126, NUDC, RIPOR2, STIM1, WNT9A, PAQR3, EPB41L4A, MARCHF4,
FAM13A, BMI1, CANX, H1-8, GCC2, WDR6, PLD3, LYSMD4, P2RY2, ALDH3A2, PIGO, ZNF227, STOML1, PRAC2, PDCL, FGFR1, GPC1, MATN3, ZNF177, DSC2, E4F1, DMTN, ERLIN1, CXCL16, INPP4A,
KCNQ5, AAGAB, MROH6, SAMD14, NIPA1, MTHFD2L, SCAMP4, ZBTB12, MORC3, RBM47, TRPV3, EPHA10, FBXL20, CILP, SOS1, NAA60, TSPAN3, KRT8, DAPK3, HS2ST1, PRKAB1, EFCAB11, YJU2B, FANCC, NPHP1,
CDC50A, HNRNPH1, ATP13A2, EIF5A, OAS3, SLC25A17, RNF208, SAP130, NRIP3, UEVLD, LIN37, SLC25A51, ZMAT1, DCAF5, CCZ1, PSMD5, HK3, RAC3, WDR38, INSRR, TNNT2, ZMAT2, LAMP1, TNFRSF11A, ZNF444,
CROT, RASA1, HFE, ANKRD33, SYT2, AGGF1, MZT2B, KHDRBS1, GTPBP4, NPR3, NFATC2IP, SUCLG2, TMEM259, TGOLN2, MRPL12, SEC16A, HMGN2, MT3, CENPA, URB2, TRIM8, MYNN, MELK, ARAP3, LZTFL1,
HSPA6, ANKS1B, CTU2, ABR, TMEM184B, FLAD1, PHLDA2, SUPT3H, PRPF18, MEIS1, SETD4, APC2, COPB2, PNPLA4, BCL7B, EWSR1, KCTD11, ZNF559, KIF14, SH3RF3, UFC1, NFAT5, NFRKB, DSG2, IGFBP4,
RBM45, ROR2, SCGB1D2, PYCR2, TSR3, FBXL5, SYNGR3, OGFRL1, CD70, BTBD3, ZDHHC8, SOHLH2, MAEA, ZNF155, TRMO, ZFP90, RXRB, HAPLN3, BATF3, TET3, SSR4, ECI1, CARD11, FAM131C, MAP4,
ZDHHC6, ZC2HC1A, TRPM4, SLC16A6, RSF1, CUTC, ISOC2, CYBC1, EIF2B4, GPR107, POMC, STAM, PPIL6, SMC2, SLC25A28, TMEM41B, ALS2, ACVR2B, RNASE11, STK33, EIF3G, CCDC122, HNRNPUL2-BSCL2, RIC8A, NSDHL,
ASGR1, KCTD15, CSTPP1, TMEM14C, NEU3, NRN1, RAB32, SLC2A13, TAF15, VTI1B, ATP6V1E2, RPL10, LIN52, ITGA3, SH3KBP1, ANXA4, ALCAM, GNAO1, LRRN1, MINDY3, TNFSF9, NDUFA10, PRR5, RETREG3, HESX1,
DUSP9, CENPB, PPP1R3E, ELAC2, ST13, TIPE1, GNPNAT1, SACK1E, SOCS4, RIGI, AMOTL2, LONP1, SLC25A53, DFFB, CHMP4B, CEP295NL, ERCC6L2, POR, CSNK1G2, NOL8, ANKRD9, MAD2L2, RUFY3, AGT, CENPS,
SEC22B, CORO1C, ABI1, KDM2B, DHFR, TBCE, SLCO5A1, TSPAN6, SAXO5, PET100, PLEC, DOCK4, CREB5, ARL8A, LYAR, RFWD3, AKR7A2, ZNF506, SNRNP70, ERMAP, TEX38, SPON2, EMD, OLR1, ZNF7,
CIAO2B, COMMD7, CYREN, DERL1, DFFA, TTF1, AP2S1, SACS, NAP1L5, LYLDT1, TBL3, MLXIP, FAM53B, HIP1, TMEM74, ZDHHC3, KLHDC7A, PDZRN3, CIMAP1D, RBM5, IGHD3-3, PPP1R9B, PTPN13, TGIF2, PERP,
TRAJ45, SPIDR, PORCN, SFMBT2, SURF4, BMP7, ERVW-1, AP5B1, TIGD1, ITGB4, RBM20, SNX10, H2AC20, MNAT1, MXD1, FZD3, PNMA8C, TSTD3P, GALK2, DOHH, ZBTB11, KIF2C, DNASE1L1, ACTR8, ERBB2,
KCNAB3, LIMK2, IGSF9B, DNAJC30, PSMB1, BRINP1, PAXBP1, CCDC117, RPLP1, ANKRD16, KAT2A, POLR3A, ENDOU, ARL6IP5, TRIM32, ULBP2, POU4F1, RAD51, KHNYN, SLC17A3, TSLIG3B, DNAJB1, MTMR12, NT5C3A, HNRNPAB,
DGCR8, BTBD10, CA14, PLXDC2, GFAP, TRIM6-TRIM34, LMNTD1, RPL36A, GNL1, EFHC1, PIAS4, NFKBIZ, MRPS22, BCKDHB, RND3, GAREM1, ANKRD29, PRKAA1, RPL14, MRPL14, POGLUT2, CKAP5, CPNE1, NRBP1, DCN,
TMEM116, HOXB7, LRRIQ3, PEX19, ATL2, NDUFS6, SPOCD1, ZDHHC22, NECTIN1, MAPKAPK2, RUBCN, SLC35F6, FBRS, NIF3L1, COL2A1, RELL1, SDC1, ATP6AP1L, ZNF674, PYCR1, MAP3K4, CCR3, PDK1, TRIB1, IL6,
SEPTIN7, CYP2W1, ID4, TRDMT1, EDC4, USP46, SNTB2, CCDC32, ZBTB17, CDPF1, KANK2, DDIT4, TTC6, BZW1, SLC35E3, GART, TMED1, ZNF71, RAB10, ADAMTS10, MSL2, PLEKHN1, CD2BP2, IQCE, PPP1R42,
HK2, TTC3, PPWD1, ANO2, MRPL44, FIMP1, CLYBL, PTPRE, ADAM10, TLX3, ZSCAN12, CXCL8, ZNF525, CNOT9, UROD, GPC2, TARBP1, UBE2E1, SCAF11, FUNDC2, MIMS2, BRF1, TIMM50, SYT9, CSNK1E,
SDE2, PSMC1, SLC2A4, PIF1, ZDHHC7, MT1E, NAXE, USP22, CHRAC1, KTI12, HELQ, NOCT, NCK2, EPHB2, DUSP18, LMNA, OSGIN2, SNRPA1, FTCD, UBALD1, ZFYVE19, RASGEF1A, RARB, KTN1, SIKE1,
KCNC4, PROCA1, CYB5R3, OAS2, MORF4L1, TCF15, SLC30A2, ICAM2, NUDT10, EPHX1, IDI1, TRAPPC5, RASSF7, LPIN3, TOR3A, SOBP, TBR1, IGF2BP3, GOSR1, BTBD9, IFNLR1, RPP40, ACBD4, LMO1, ZNF749,
CATIP, CCNL1, TOR1A, H2BC11, FBN3, CFAP92, NREP, ACOT8, CHMP7, MIIP, SEH1L, ERO1A, EIF3A, RBBP5, SCNN1B, NOM1, PIGG, FBXO8, GNA13, ENTPD4, SLC5A3, TBC1D1, TTLL1, LGR6, JAGN1,
PRPSAP1, KLHDC3, B3GAT3, MYO5C, PRPF3, NUP88, ADAM12, NEK11, PRIM1, TBC1D32, EIF3D, TBX3, CYTH4, CBX7, ERCC3, POLR3H, PCDH7, MLXIPL, OTUB1, CHST8, ZNF689, SCRN2, WBP2, DHDH, RTN4RL2,
MVB12B, EVI2A, RPS6KB2, TPM1, HTD2, RMND1, SLAIN2, CALB2, NRP1, SCYGR1, CTDSP1, ETHE1, VXN, GTPBP3, NR2C1, RFC3, OMP, MOCS2, SLC22A11, ZHX1-C8orf76, BNIP1, KLHDC4, DESI2, UBN1, A4GALT,
ATP2B4, MSX1, MICALL2, GTF3C5, SEL1L, ANKRD27, AURKA, KCNQ3, MLLT3, ZNF33A, LRP10, TXNDC5, CDC42EP1, BLCAP, SMAD4, PPM1H, NDUFS3, POLN, IL1RAPL2, ANKMY1, PTPRK, MCRS1, TSPAN13, SPC24, NR1D1,
DENND1B, ACADS, CLMP, KLF4, METTL23, DRC4, AIMP2, TMEM14B, TBX19, TSPYL5, B4GALT3, PEX12, PRR16, NDC1, COX7C, CCNY, YAP1, VEGFA, IGLC7, ELMO2, SYDE1, MRPS2, GBX2, PKD2, IFT25,
CHRNA4, MIR9-1HG, HAGH, UCHL5, VAV2, DDX52, HELZ, C8orf76, SH3PXD2A, EPCAM, TRPS1, NEK7, ZNF787, ENPP3, CHST2, OR13G1, MAP3K12, JADE3, FASN, RDH11, SPEN, SLC2A6, APMAP, LIF, SRFBP1,
AK7, NUDT3, ZNF20, XKR9, POLR2C, PFKP, MZF1, GLUL, IVNS1ABP, GPRC5B, DGCR6L, NDST2, ABITRAM, TMEM200A, ZNF622, RNLS, SLC29A3, IGF2, RCL1, RPS7, IER3, CIMAP3, ERMP1, ZNF785, MSMP,
SHLD2, LMBRD2, ENC1, USP50, PPA2, ZNF665, AJUBA, HPS3, PALMD, ACAP3, ARHGEF12, KDM1A, RPL29, FXYD3, ZNF446, TIPIN, CHTOP, MAPK12, DLX3, NUDCD2, RPL23, DR1, SLTM, BCL6B, BMAL2,
HENMT1, EIF3E, CRIP1, SMOX, NPC2, RPL32, DCLRE1B, JAG1, ATG12, SDHAF2, UQCR11, SLC18A3, CTPS2, MARCHF1, RNF19B, DGKG, ROCK1, ATF7IP, MMS19, GNA11, LDB1, PLP1, ZNF45, AAMDC, KIF15,
GDF15, ITGBL1, FOXD3, SETD5, H2AZ1, TOMM7, ALG6, RGMA, PIP4K2B, GXYLT1, MTIF2, FBXL6, VIRMA, MALL, CCM2, TREX2, NPPB, PPARA, ZNF738, SPDYA, PAFAH1B2, ATP11B, TXNDC11, DIRAS1, ZKSCAN1,
RADIL, ZSCAN5A, PRDM2, MSC, DECR2, GPANK1, AXIN2, FBXO27, TMEM177, CDH23, RCN3, LCA5L, LDOC1, ALDH6A1, PKP3, TANGO2, VEGFB, HSPA1L, FGGY, NEIL2, WNK4, RTN1, TINF2, MTRF1L, IFIT2,
ZNF217, UCK1, HIF3A, GLUD1, WBP1L, MAP1A, REC8, WASF3, ARHGAP21, KIN, ACVR1, HSD17B11, CPNE8, FAM171A2, MTFR2, WDR24, APPL2, CHST1, C9orf72, PAXX, CDHR3, ZNF292, TMED8, ST6GALNAC2, FLACC1,
BCAM, EFNA4, MTERF4, TNK1, MDM4, TAFA5, MYO1F, MRGPRX2, HDHD2, TRAJ23, KCNK3, PAEP, ADK, P2RY11, TUBG2, PALLD, ABL2, ODAD2, SRRM3, TMEM203, SRPRA, DAB2IP, RPS3A, ZNF780A, CKLF,
TRIP13, LIN54, DMXL1, HYCC2, CCNP, MOV10, STAMBPL1, PLXNA1, ABCC3, KIRREL3, KDM7A, BANP, ZNF19, PPA1, ABHD6, ZNF215, CRIM1, BCL7A, PSMC4, KIF3B, CTSZ, CDA, GUCD1, C4BPB, NCBP2AS2,
DVL3, DIAPH1, HDAC3, ITGB1BP1, EXOC5, TRIM62, CCDC74B, TERF2, SOWAHA, TMEM134, ABCF1, APBB1, ECE2, RPUSD4, GOT1, SPTBN5, THAP6, PGCKA1, UBL5, WIPI2, PRICKLE3, PWP2, TRAPPC3L, CCDC43, IFT70B,
PALS1, SAMD13, EDN2, GPC4, UVSSA, C6orf136, CPA5, CASP8, ATP6AP1, NR2F2, CPNE4, PHF19, SLC31A1, RTL1, FAF2, WDR12, GIN1, UBE2E3, HPD, STRN3, GBA1, SUSD2, TRAF6, SMIM10L2B, KRTCAP3,
NIBAN2, PCSK1N, CLCN2, LZIC, CHEK1, ZNF888, FHL3, THOC2, TYK2, SAR1B, MCAM, CADPS2, FOXB2, MATN1, PCID2, MAGI2, PHF24, YARS2, E2F8, USP16, MEA1, PADI2, PRKCH, TMEFF2, VMA21,
EIF1AD, PAFAH2, GTF3C4, TDRD7, EPHA2, C3, ELOB, IL17RD, ACIN1, ADAMTS15, SCGN, PAIP2, TSPAN5, FANCD2OS, DOCK5, TBX4, CABYR, DPH5, PRKD2, PPP4R3A, OSBP2, GIT1, SFTA2, SRCAP, GOLGA8A,
SUPT5H, SLMAP, RNF152, HES1, GLTP, NEUROD4, SIX2, MYO9B, KCNK9, SACK1A, PCF11, ZBTB38, OR52Z1, POLA1, NAA20, ADAMTS3, CHIC2, CEP70, VNN3P, NUP62CL, SLC45A3, TMBIM4, DLL4, WDR3, SERPINE1,
CCR5, SDF4, GCK, CREBZF, ATG3, DNM1L, CARNMT1, DLGAP3, TAP2, PI3, ATP5MC1, LRRC20, CRISPLD1, ATXN10, MAN2C1, SORD, EHBP1L1, ZNF556, TYMP, S100A4, SLC51B, DYRK4, NKD1, ZP3, CXorf38,
CHCHD1, PPIB, PRPS2, ASTN2, SCGB3A1, WNT8A, PPCDC, PDGFRA, RNF31, LRRC46, TMEM41A, CPLX2, STK24, CAPN12, OTOP2, SFTPC, SMAGP, GFRA3, ZFHX4, MACROH2A1, ACTR3, ESCO2, BCO2, EXTL1, KRT17,
ATP5F1C, THOC6, CCDC40, ZNF781, C18orf21, AP2B1, DHX37, FUT5, ME1, RWDD1, RAB3IL1, MCEE, ANKS3, PCBD2, RNF135, ACAD10, DPCD, HADH, TMEM127, PSMA3, RELCH, TFAP2C, NME3, BCL2A1, PIKFYVE,
TTLL7, LAMB3, ZZZ3, ZMYND8, PDXK, MARVELD2, TSPAN9, PLA2G4D, DGAT1, SLC7A1, SCYL3, LIN7B, EXOG, SCRIB, SIN3A, FEM1B, MYO15A, CD99L2, ZNF484, ZNF18, BARD1, RFT1, TH, PRSS36, MED14,
SENP6, BRD9, TRIM26, FOSB, RRAS2, PIN1, EPC1, RABGAP1, SCAI, JMY, MIER1, XPNPEP1, HDAC10, YIF1A, SDHC, CACNB2, CENPS-CORT, PSAPL1, CIT, CBFB, MITF, CHRNA3, WDR46, DLGAP4, L3MBTL3,
PLD1, BTBD19, LMNB1, CARD14, ARL4C, TNNT1, TRAJ13, HOXD3, CDNF, PIM3, FBXO33, TNPO3, RNF41, ZNF789, MPHOSPH9, MED13, NUP214, NLRP14, TRIP6, RLF, RSAD2, HSH2D, CEBPA, PPP3CA, CRACR2B,
IGHV2-5, UCKL1, B4GALNT4, JARID2, TTC8, ARMC10, PCGF1, ABCE1, LRIG1, LFNG, NGDN, AHNAK2, A1BG, C1orf53, NEURL2, SVBP, B3GNT4, SPMIP4, COMMD8, PDK4, MTRFR, ATF5, RNASEK, DYNC2I2, BRIP1,
SH2B1, AQP7, ZDHHC5, SLC2A9, CDK12, C8G, PIP4P1, HACE1, PPP1R7, SMARCD1, LCN2, ATOH8, KDM4C, SLC23A3, RAB30, FRMD6, TMEM92, ARVCF, EEIG1, ZNF197, IAH1, MAPK8IP3, ANO8, CHD2, NDUFA11,
GOLGA8M, KCNS2, ADGB, ARHGAP19, TSPAN2, SERTAD4, HSD17B10, GRPR, FAIM, NDUFS8, ANLN, TSPAN15, SLC9A9, STK25, KAT6A, RCBTB2, ESYT2, NR4A1, CRACR2A, SPDYC, PDE2A, TGFBI, FNTA, CST9, USP18,
FXYD6, EIF4EBP3, GLG1, REV1, DCK, MYT1L, SORCS2, PPP1R35, TMEM108, NRBF2, GPS1, ZNF37A, SMIM15, HSPA8, OBSL1, NOP2, KIF16B, ANKS1A, ANKRD39, TRIM28, ADCYAP1R1, ZNF655, FAM193B, TRAJ52, SRI,
ZNF423, FREM1, MPV17, IL17RA, TMEM238, HNRNPH2, SNX24, POMGNT2, CATSPER1, MAL, PSMB9, OSMR, RASSF4, FRMPD1, CMPK2, SNTN, CPNE9, MRGPRE, ERBIN, IGSF8, LAMTOR1, ARID4A, IGLV1-47, RPL6, SCN1B,
GOLGB1, NBEAL1, ANPEP, RGCC, RNF169, IWS1, TIMP2, CIPC, KCNK12, CNKSR1, TUBA1A, PMF1, PLIN2, DCTN3, LIME1, AGPAT4, MANEAL, RUNX3, ARRB1, PROX1, AKT2, ZFAND2A, DDX1, ZC3HAV1, ARHGAP44,
DIPK1B, SWI5, LSM14A, FNDC10, CBLN2, ESS2, TBC1D8, UBIAD1, MTFMT, LRRTM1, HS6ST1, RIPPLY3, ALDH9A1, RFX6, TIAM1, N4BP2, DNMBP, NDUFA9, ELOVL7, PEX2, RAB14, SUZ12, HCN3, PJA1, ACP4,
ZC3H13, LBH, HCAR3, MSH3, NLK, TRAPPC2B, ANO4, EXT2, JAML, DLST, PDHX, H6PD, PSMD4, TMEM64, ZNF552, POLG2, CAD, COA4, GRB7, FHIT, TMEM267, CSTF3, CFAP99, WDR20, FAM161A,
ZNF511-PRAP1, CCDC97, ZAR1L, HTR1D, ADAM33, SCN3B, SEL1L2, ZNF584, CARD10, GBP4, MC3R, SLC22A23, ZMYND10, IFT140, WIPF1, ABCA4, MRPL15, IREB2, RARS2, PITPNC1, PELI3, CDKN2AIP, DYNC2I1, SPOCK3, COX6B1,
ZNF770, DHPS, HSP90B1, SEPTIN3, ALDOA, HAUS3, ZNF805, CMC4, FSAF1, STIMATE-MUSTN1, ZFC3H1, SLC9D1, SPATA24, SMG9, IFT80, SNAPC4, CCDC90B, SF3A1, GDPD5, PTPN3, ASRGL1, SNRNP48, CNOT3, WDPCP, PTBP3,
THBS1, TTLL6, CPT1C, RRS1, NGF, HUS1, OST4, SWAP70, RIC3, TRAJ36, OTOG, C3orf52, ARV1, LPXN, AP2A2, ZDHHC18, PA2G4, CLIP3, RASGRP1, RBM22, HIBCH, SLFN5, LEFTY1, EIF2B1, DUSP3,
TTLL11, IQGAP1, HMOX1, ZNF708, GLO1, NCAPG, KDM4A, TARBP2, PLD2, RHEBL1, KCP, TOLLIP, PARVA, UTS2B, RPS19BP1, FBXO10, ADCY3, CUEDC1, ZNF621, TGFA, IGFBP5, NBR1, PLBD2, DUSP2, CCDC74A,
CHTF18, DIAPH3, ENTPD7, JMJD4, FKBP15, NT5C1A, TPP1, MAPK8IP2, SLC39A9, USP24, GON7, RPRD1A, HFM1, IL18R1, SPNS2, TM2D2, ZNF335, DNAJC14, AARS2, KLLN, SPMIP2, WAS, HS6ST3, CDH4, C2orf69,
PPP1R12B, TCEANC, FAM32A, PLCH2, CFAP97D1, ALDH1B1, EEF1E1, TLR6, ERGIC2, SORT1, TTC9, PLCB3, POLQ, TMEM232, IFT70A, CEP43, MORN4, PTGIR, TRAJ50, FAM50B, CGAS, KMT2B, PACS2, UNG, ZMAT3,
ARHGAP22, HTR3A, INO80C, HIRIP3, STAG3, TSLP, ANKAR, MAMLD1, SNCB, SELENOO, ORAI1, VPS18, ARHGDIB, GPX7, BCR, ZSCAN32, ZNF451, RTF1, SYNJ1, ZNF346, COTL1, DAB2, ANKLE2, CUL9, CGGBP1,
KCTD17, DIDO1, ARHGAP4, CAVIN1, METTL4, CEBPZOS, GID4, HAPSTR1, DKK1, LAMTOR2, TMEM266, GCGR, TPPP, MMP10, PNISR, CDK4, UBC, SLIT2, TCTN2, ANAPC4, MT-ATP6, CATSPERG, MT-ND3, RAD51AP1, NUDT12,
CCDC102B, C15orf61, FRAT1, MYG1, PRKAR2A, LMO7, SIL1, UBE2D2, MFSD8, BCS1L, LDHA, CPSF3, RNASEH2A, TMA7, MB21D2, NT5DC3, TRAJ4, RNF149, DRC5, GGT5, POLI, NDUFAF4, NEURL3, TXNIP, SLC43A2,
HMCES, TASOR2, C2, ELOVL6, ZNF382, PSMD9, TMEM97, TYMS, ZHX3, R3HCC1, SLC44A1, IGLV3-12, CDK8, BRCC3, LSM10, EIF2AK3, HAUS4, PEMT, TRMT61A, MAP3K21, TMTC1, ITSN1, TMED5, C1RL, TM4SF1,
PLPP3, WDR87, FUT4, SUPV3L1, SPTLC1, GPR173, IPO5, AKR1D1, PARP11, SPOCK1, CFAP206, AGO3, SAPCD2, IL15RA, MRPL49, DNAI1, MADD, MYO5B, MAP6D1, C19orf47, PSMD1, NFIL3, CEP89, MTMR3, TTC39B,
ZNF540, SOX9, METTL5, SWT1, FOXN3, ANAPC16, CHCHD3, CNTN4, ZBTB43, C9orf85, PLEKHA4, SYT17, ZDHHC24, TLE5, MLH1, ASAH1, USP5, C1orf35, PPARGC1A, PPP2R2B, CYB561D1, AFF1, NUDT5, UNC13A, ZNF703,
MFGE8, FAT4, DLEU1, MYO9A, BNIP3L, PEX11B, TSLIG1, DCDC2B, H4C1, PFN2, MPP1, MCOLN3, CSTF2T, COL4A1, THUMPD1, AP4B1, DLX2, MYBL2, DEDD2, QSER1, IDNK, EPB41L3, KRIT1, ZNF460, EFNA3,
STAG2, OAZ1, NFU1, SRSF7, INSM2, HIKESHI, SAP18, LRRC61, SPHK1, SOX13, ZNF148, ZNF669, XRCC2, ESCO1, DCAF1, RANBP2, KIAA1958, KCNMB4, GPCPD1, ZNF532, DNAJB11, SLC25A15, MARCHF5, CTSL, NTAQ1,
PLXNA3, BHLHA15, TARDBP, MED31, COL27A1, MRPL19, FBXO22, KAT2B, PTGES3L, COX14, MCM2, MTNR1A, FAM111B, IGFBP2, DNAH1, WDR25, SNX5, BUD23, LSM2, PANK1, SEC22A, HIC1, TRAJ37, TMEM161A, BMERB1,
CYB5B, PNPLA8, COQ5, TM7SF2, KLHL36, ENOSF1, PDF, RAE1, NXNL2, SAAL1, ATR, CHFR, PPP6R2, STRC, FCGRT, TCAP, EIF4B, STAC2, ORC4, METAP2, GSK3A, SDR42E2, HOMER3, CACNA1H, RNF34,
MIPEP, PEX5, MAPK1, BCORL1, PNPLA7, CAGE1, ABCG2, DSCAML1, ATG2A, HSPA13, FERRY3, DUSP19, CCDC39, CTDP1, NDUFB6, COL7A1, TET2, MYZAP, TRIR, UFM1, MED8, SCUBE3, NPTN, TMEM165, CDK2AP2,
TRAJ48, LHX6, SLITRK5, TMEM38B, ZFP41, NUP35, GDF1, FOXS1, FEM1C, JPH2, SBSPON, ALAS1, PTGES2, CKLF-CMTM1, FNIP2, KIAA0319L, LUZP1, SLC16A11, SEPTIN4, MRPL1, ZNF329, NEFH, NOL12, SPART, IL23A,
MAST1, PPP1R21, LLPH, TRIM6, ZNF419, MAP3K3, DAW1, TMEM131L, LACTBL1, ADCK2, EEF1B2, ACADSB, RGL2, ROMO1, CHCHD10, L3MBTL1, CCER2, CASZ1, F5, TRIM59, OLFM2, KPNA3, ZNF136, USP11, UBALD2,
WRN, ERC1, OTUB2, PCBP3, CPNE6, MAEL, NIPSNAP1, FBXO24, TMEM178B, LRAT, MYH14, PRSS23, TMEM94, SOX21, AGFG1, HSPA2, ATXN7, AKR1B1, DENND6B, CAMK1, DKC1, SDHAF3, ZNF493, ABCC11, CCRL2,
DDX49, SLC46A3, SARNP, ACOT7, NPDC1, KDM5A, GFPT2, MYO1D, LRRC32, FUT9, IFIT1, P2RX2, OR10AD1, TLE1, USP15, PDPK1, S1PR2, KCNT1, FBN1, ULK2, CLBA1, SMPD4, MBNL1, MAT2B, ABLIM3,
CDC42EP4, ZMAT4, CCNC, BTBD18, RBM26, DERL2, TRAJ11, ZNF226, PNCK, UTP14A, CLMB, SYNE4, ABHD10, SRSF12, MTIF3, CDR2L, BYSL, HECW1, POLR3E, PRDX4, EFR3B, XIAP, ZSCAN31, SANBR, DACH2,
MRPL38, AQP5, OTULIN, YTHDC1, LY9, LRRC4B, ASTL, HACL2, CCNH, PITRM1, CLCC1, APLP1, ZNF232, MARK4, EEF1AKMT1, GORAB, RAB3D, PCDH19, GGT1, MAP3K13, NKX1-2, AHRR, LRP8, RAMAC, POLR1F,
FECH, CES2, IMPDH1, EBP, GTF2H5, NHERF2, GPR153, NBL1, NFIB, SLC35F3, CPEB2, EIF1AX, PSMD14, SPRY2, SPX, MYRF, RHCE, CEP350, AP5Z1, ZCCHC2, ACTR2, ZNF620, TSPAN12, APBA1, MNT,
PIK3C2B, NFYA, RBBP4, SPRY1, CDKL2, ZNF205, EXOC1, CDC42EP2, RTKN, CBX4, STXBP4, OGFR, ZSWIM4, PABPC1L, DENND4A, POLR2A, HEMK1, HDIP1, DHCR24, PTCH1, KLF16, AP5M1, ARIH2, CCDC51, SORCS3,
YPEL5, L3MBTL2, CLCN5, RASGEF1B, NLGN1, CFAP410, C2orf42, IMMT, ZNF691, ZNF626, YIPF2, YKT6, ISCU, FBXO25, SOCS6, TMEM179, PABPC4L, PPIL2, TAF1A, LMTK3, SPIN3, DCTN4, ECHS1, GRIN2D, POLR2M,
DNAAF6, DYSF, EPDR1, GFOD2, RAB21, TSLIG3A, BICDL2, CCDC42, GLIPR1, ITGA5, STK26, ITSN2, GFY, KRTAP10-2, SNX9, VWA5B1, NAA40, LRRC73, RAPGEF5, C6orf141, DLG1, GLCE, RBSN, H3C1, SELENOW,
SMARCD3, KCNH7, THBS4, CCDC62, RNF121, DCTD, TSKU, COQ8B, SLC7A11, JPH3, OFD1, PIGT, C19orf73, NDUFA6, WWP1, CD28, WDR11, CETN3, PLEKHA5, UPK1B, LOX, IRF4, ZCRB1, FOXP1, COPS9,
CDKN2B, DRAM1, NR5A2, ASB2, TMED4, SPRED1, DDIT3, RSPH6A, ANKRD13C, QRFPR, LRFN5, UBE2I, PHF3, BLOC1S5, H2AC21, CAND2, TMEM39A, EDC3, CNGA4, EIF2A, CDC42BPA, SPICE1, RFK, RSPH1, TRIM44,
TRNAU1AP, USP27X, PSMG4, TAF11, MYEF2, TOP3A, CELSR3, PRDM16, TBL2, ACAP1, MUC5B, SYT14, SCAND1, IRF3, PACC1, PYGO1, CADM1, SLC35D1, ILF2, SNRNP25, TWF2, PLEKHA3, HEG1, MRPS34, OPRD1,
MCM7, PPP1R13B, SEC11C, HILPDA, RHBG, NIN, UBTD2, RAB6A, KLHL42, KATNIP, PRPSAP2, GYG1, ITPRIPL2, VPS13C, FBXW2, PHF8, FTH1, GNL3L, ALG10B, DSP, PRR11, JMJD8, AGBL5, INSYN2B, KRT7,
CBX5, TLR3, ANKRD18A, ARMC8, MTPN, ZDHHC20, TMTC4, MPST, MOB3A, ZG16, PARS2, PARD3B, INIP, VPS35L, APAF1, ANKRD10, TXNL4A, MED28, ZDHHC9, SPIB, IGSF11, GCSAM, CCNO, PJVK, POFUT3,
RNF187, CRB2, RASSF3, HIGD2B, STMN3, EIF5B, TSN, WNK3, LMAN1, CD68, GDF10, LIMD2, SPTAN1, MED18, RERGL, FAM110A, GTF2E2, SCN4B, FGFR1OP2, ALOX12, DOK4, SPACDR, C1orf52, RETSAT, FERMT1,
LINC03040, NPEPL1, ZNF296, SPG21, SRC, UPRT, BMPR1A, PIK3R3, CYP2C18, PBXIP1, EFCAB7, SH3GLB1, BRAF, WDR73, OSBPL11, TMF1, TAC3, RAET1L, SLU7, HDAC5, ABCB4, RIC1, KIF26A, TP53I3, DOCK1,
EXOSC9, CHST11, FAM194C, TRMT2B, TOX2, CBR4, UTP25, GABPB2, AKR1E2, KIFC2, ACOXL, PHF20L1, NSUN6, R3HDML, APIP, LYRM7, PARP8, SESN3, SMARCA2, BARX2, RNF146, CNOT8, CLPP, RNF24, IFT54,
E2F4, DMD, PCGF5, TMEM53, BTBD6, TEAD1, USF1, ADNP2, AKR1B15, CCR10, EFNB3, HM13, RRAD, DGKZ, CXXC5, HERC5, RSPH3, ATL3, TMEM239, MCRIP1, NIT2, SLC35F5, ZNF598, RPP25L, SLC25A30,
TJP2, OGFOD3, RMDN2, PROSER3, CNIH2, MAN1A1, KRCC1, SLAMF9, H2AC4, DNAJC24, C4orf36, HHAT, SH3RF2, LEMD3, ALDH1A2, TAF4, CAPZA2, CETN1, AFF3, ZBED8, UBE2J1, GALNS, HSPBAP1, CD22, CIMAP1B,
GSTM5, RPS18, RBM42, MADCAM1, ZNF485, CDK13, FRS3, VWA8, BICRAL, MTMR4, GALNTL6, NOLC1, TOR4A, UQCC2, CLN6, MYLK3, MB, BCAS2, ARMC2, BDH1, SLC43A1, CELF1, ZNF432, ENDOD1, PMP22,
RPL17-C18orf32, UBXN8, OS9, FCF1, SPATA1, ZNF575, RAB37, PDSS2, PSMG1, FIG4, NOL10, HOXD11, CCDC6, SPAST, RAB7A, DHRS1, TYW2, VAMP7, DELE1, GPT2, HSD17B14, ZNF891, PRICKLE4, URI1, COL25A1,
EIPR1, MRPL32, NCK1, RPS23, CLK3, ARSG, GMFG, RFX4, TMUB2, MRPS24, SMNDC1, SLC30A7, SMCHD1, ZNF33B, FAM221B, SREBF1, AHSA1, THAP10, ABL1, TTBK2, DENND2A, DNAJB4, TBCD, RNF13, DHRS13,
CD300LG, QDPR, IRAK3, EEA1, TOMM34, PITPNA, NELFA, KCNF1, GMEB2, HSBP1L1, NUDT16, ZXDA, TRAJ39, TSEN2, ATAD2, AIPL1, ZBTB25, SF3B1, UBE2O, MEF2C, ZNF585A, EXOC8, ELOVL1, SALL3, CCL26,
LARP1, CDON, EOLA1, PROK2, HINT2, RRP1, ATP6V1C1, PLEKHO2, NKAP, ZSWIM8, SEZ6L, KCTD19, NMNAT2, CMTM6, NMD3, POGK, VOPP1, SLC17A9, LDLRAP1, TBCEL, IFT20, CORO6, TMEM126B, ZNF24, FURIN,
SUPT4H1, GPHN, ZNF248, ABCC10, GABBR1, MANF, C16orf95, MBOAT1, CDHR1, TMEM255B, UBE2W, SLC9B2, ABHD11, API5, ENOX1, DDX20, STON1, SAT1, VANGL2, ZFP36L1, DNAJB2, VCP, KLHL24, GIGYF2, RCCD1,
KRABD2, GPR37L1, PCCA, SACK1C, IKZF4, CDHR4, MID1IP1, CNOT6L, TBC1D22A, ID1, CYP2E1, UBE2L6, BST2, ID2, PTS, SCAMP5, PLA2G4B, NAT10, DOK7, VMO1, TRAJ3, PARP14, ZNF449, ZFAND2B, RANBP9,
ARHGAP5, B4GALNT3, SLC25A37, UBE2N, NLRX1, CREB3L4, HELZ2, ZNF195, MSH2, CFAP74, TUSC2, ZNF706, CFAP54, CCDC91, DPYS, REEP1, EAF2, VIM, IL4R, DEGS1, SNAPC1, RHOC, BCAS3, ANKRD35, STK4,
KIDINS220, RPL39, CXCL3, DPY19L4, ZNF16, PAPSS2, OCIAD2, TRMT1L, SCAMP1, CIB1, GALE, SLC6A6, SNURF, NOTCH1, HS3ST3B1, AKT1S1, PCED1A, CBX2, WDHD1, RRP9, ADAMTS14, LURAP1, MCAT, TSPAN17, ACTR3B,
TRIOBP, SLC9A4, LTB4R2, COQ2, STAC, FBLN7, GCHFR, ETNK1, ARIH1, ADRA1D, TXNL1, TPT1, DOCK10, NFIA, ZNF580, RPL13, RNF181, TRIM9, GADD45GIP1, PRKDC, ABCD1, NCLN, TMEM69, DPAGT1, EZH1,
GRIK4, NUDT18, IGF1, PSD, SLC25A29, CNBP, OIP5, KLF6, ALOX5, ZNF44, ZNF680, RBM4, AS3MT, LSM12, GPR101, WIPI1, OSBPL8, MYO1G, LTC4S, TMEM167B, TMEM79, PAX6, RPL26, RIC8B, ADGRF3,
GLRX, CFAP53, PLIN4, ZNF845, DCLK3, IFNGR2, TMEM217, PTEN, GRK3, UFSP2, OTUD4, GATAD2B, NUTF2, ERLEC1, FADD, RIPK1, ZNF827, PRF1, PTPN4, TJP1, TRIM22, GCA, STK10, POFUT1, INPP5D,
ZNF778, HGFAC, GMIP, ZNF48, ZNF30, F2RL1, C3orf49, VPS26B, WWP2, CFAP418, PSMG3, PSMD8, VPS41, RAB5IF, ARHGAP31, RNF103, SGPP2, TTLL2, PRIMPOL, TBP, CAMK2N1, UBE2L5, CDV3, TIA1, APCDD1,
ODC1, CAMSAP2, LTBR, P3H1, ZNF440, CHDH, NPHS1, CDC123, CUX1, RSPO2, IL6R, CAT, MYO18A, NAALADL2, SLC71A1, TCF24, ETV6, TUBE1, TRPM6, PPP1R18, LMAN2, CEPT1, JUNB, CABP4, MRPL37,
CLMN, PKP2, MIA2, BTBD7, ABLIM1, CCDC183, TSPOAP1, SMG8, CNTN2, MTFR1, TENT2, PPP2R5B, TMEM275, MYC, ZNF577, PNPLA3, MVK, SH3BGRL2, GATA3, LRRC41, COXFA4L3, ECH1, GEMIN6, KCNH4, VCPIP1,
CC2D2A, COMMD6, TWIST2, ANTKMT, EDEM3, TXNDC15, SLC40A1, CHD1, PARN, ZNF713, SURF2, PPTC7, NDUFB3, PRRC2C, CIROZ, SUSD6, EPOR, FOXO4, ZNF596, FAM76B, CCDC88B, DNAJB9, SAMHD1, POLR3D, EYA1,
CCDC157, NMNAT1, TTC4, HIRA, WWTR1, FSCN1, CAPN14, TEN1, GGA1, SLC38A7, REV3L, ZBTB33, CENPN, USP12, WRAP73, KRAS, PSMA6, CMTM4, KCNJ3, HECTD3, BRWD3, NUP62, PREPL, RAPGEF1, WDR54
